mRNA dihydrouridine synthase activity
Dictyostelium discoideum, Gene Ontology annotations

Catalysis of the reaction: mRNA-uracil + NAD(P)+ = mRNA-dihydrouridine + NAD(P)H+ + H+.

Identifier: GO:0106414
Parent terms: is a RNA dihydrouridine synthase activity
Aspect: molecular function
Evidence codes: IEA electronic annotation; ISS sequence or structural similarity

Genes annotated directly (1):
- dus3l (CCCH-type zinc finger-containing protein): enables, ISS; IEA
